Organism: Mus musculus
Source: miEAA, miRBase Cluster precursor

microRNAs (3):
- mmu-mir-200b
- mmu-mir-429
- mmu-mir-200a

microRNA set: chr4 156053905 156055750
